Organism: Homo sapiens
Source: Human Phenotype Ontology gene annotations

Genes with this phenotype in their diseases (4):
- DNM2 (dynamin 2): Charcot-Marie-Tooth disease dominant intermediate B (OMIM:606482, occasional)
- GBF1 (golgi brefeldin A resistant guanine nucleotide exchange factor 1): Charcot-Marie-Tooth Disease, axonal, type 2GG (OMIM:606483)
- GDAP1 (ganglioside induced differentiation associated protein 1): Charcot-Marie-Tooth disease type 4A (OMIM:214400, 2/2)
- SH3TC2 (SH3 domain and tetratricopeptide repeats 2): Charcot-Marie-Tooth disease type 4C (OMIM:601596)

Phenotype: Segmental peripheral demyelination
A loss of myelin from the internode regions along myelinated nerve fibers from segments of the peripheral nervous system.
Identifier: HP:0007107
Parent terms: is a Peripheral demyelination
